# PARK7

Organism: Homo sapiens
Source: Harmonizome dataset Pathway Commons Protein-Protein Interactions
Set type: interacting protein
Association: protein-protein associations from low-throughput or high-throughput protein-protein interaction data
Measurement: association by data aggregation

parkinson protein 7. The product of this gene belongs to the peptidase C56 family of proteins. It acts as a positive regulator of androgen receptor-dependent transcription. It may also function as a redox-sensitive chaperone, as a sensor for oxidative stress, and it apparently protects neurons against oxidative stress and cell death. Defects in this gene are the cause of autosomal recessive early-onset Parkinson disease 7. Two transcript variants encoding the same protein have been identified for this gene. [provided by RefSeq, Jul 2008] (NCBI Entrez Gene Database, 11315)

Genes (247):
AASDHPPT ABL1 ABRAXAS1 ABRAXAS2 ACADSB AHCYL2 AKAP11 ALKBH2 ANAPC10 ANKRD17 ANXA5 AR ARF4 ATAD1 ATG7 ATP5PF B2M BABAM1 BABAM2 BAG1 BAX BBS1 BCL2L1 BRCC3 C11orf58
CAMK2G CASP8 CDK1 CDK4 CEP43 CHD2 CHD4 CHEK1 CLCF1 CLPX CNN3 COXFA4 CSE1L CSN1S1 CSNK2A1 CSNK2B CSTB CTTN CWC15 DAXX DDX24 DDX39A DEPDC7 DIS3 DMWD
DNAJC9 DOCK7 E2F4 E2F5 EEF2 EFCAB6 EIF4H EPB41L3 FADD FARSB FKBP8 FTO GATAD2B GCN1 GFM1 GFM2 GMPS GNAL GNPAT GOLGA4 GPATCH4 GPHN GPN3 GPT2 GYS1
H4C6 HCFC1 HDAC1 HDAC2 HDAC3 HERC2 HIPK1 HMOX2 HNRNPA2B1 HOXB9 HOXC9 HSBP1 HSPA4 HSPD1 KIF1B LARP7 LIN37 LIN52 LIN54 LIN9 LRPPRC LRRC1 LRRC47 MAP1B MAP3K5
MBD3 MCM3 MELK MEPCE MICU1 MIMS1 MRPL15 MRPL41 MRPL44 MRPL53 MRPL58 MRPL9 MRPS11 MRPS16 MRPS21 MRPS31 MTA1 MTA2 MTRF1 MYBL1 MYBL2 MYL11 MYL12A NCOR1 NDUFA5
NDUFS3 NEURL4 NONO NPM1 NRDC NRF1 NSF NSFL1C NUP160 NUP188 NUP93 OTUD7B PARP1 PBDC1 PDAP1 PDCD2L PDHA1 PEX5 PIAS2 PIN1 PINK1 PITX3 PLK1 PLS3 POLR2G
PPM1G PPP2CA PPP2R1A PPP2R1B PPP2R2A PPP2R2C PPP2R2D PPP2R5E PRDX1 PRDX2 PRDX5 PRKAG1 PRKN PRPF31 PSMA4 PSME3IP1 PTEN PYGL RAB11A RAB18 RAB7A RAD54L2 RALA RANGAP1 RAP1A
RBBP4 RBBP7 RBL2 RNF138 RNH1 RPLP1 RPLP2 RRBP1 SAAL1 SART1 SCRIB SDE2 SEC61A1 SEC61A2 SFPQ SFXN4 SHMT2 SIN3A SLC18A2 SLC1A5 SLC25A11 SLC25A13 SLC4A2 SLC5A3 SLIRP
SLX1B SLX4 SNCA SOD1 SPNS1 SREBF2 SRP9 SRPRB STRN STRN3 STUB1 SUCLG2 SUMO1 TALDO1 TBC1D4 TBL1XR1 TCOF1 TDP2 TFDP1 TFDP2 TIMM23 TK1 TMEM33 TNFRSF10A TNKS
TNPO3 TP53 TRADD TRAF6 TRIM21 TSNAX TTLL12 UBA2 UBA5 UBC UBE2I UBE2O UBR5 UBXN1 UGGT2 UIMC1 UNC45A USP19 VHL VPS4A VPS4B ZNF282

Link: http://www.ncbi.nlm.nih.gov/gene/11315
